Organism: Caenorhabditis elegans
Source: Gene Ontology annotations
Aspect: molecular function
Further genes annotated only to more specific terms: 853
Evidence codes: IEA electronic annotation

Genes annotated directly (1):
- atp-1 (ATP synthase subunit alpha, mitochondrial): enables, IEA

GO term: adenyl ribonucleotide binding
Binding to an adenyl ribonucleotide, any compound consisting of adenosine esterified with (ortho)phosphate or an oligophosphate at any hydroxyl group on the ribose moiety.
Identifier: GO:0032559
Parent terms: is a adenyl nucleotide binding; is a purine ribonucleotide binding
Child terms with annotated genes: ATP binding (847); AMP binding (6); cAMP binding (1); ADP binding (3)
